GO term: site of DNA damage
Species: Xenopus tropicalis
Database: Gene Ontology annotations
Description: A region of a chromosome at which DNA damage has occurred. DNA damage signaling and repair proteins accumulate at the lesion to respond to the damage and repair the DNA to form a continuous DNA helix.
Identifier: GO:0090734
Parent terms: is a cellular anatomical structure; part of chromosome
Child terms with annotated genes: site of double-strand break (30)
Aspect: cellular component
Evidence codes: IBA biological aspect of ancestor; ISS sequence or structural similarity

Genes annotated directly (4):
- traip (TRAF interacting protein): is active in, IBA
- ddb2 (damage-specific DNA binding protein 2): is active in, ISS
- adprs (ADP-ribosylserine hydrolase): located in, ISS
- uvssa (UV stimulated scaffold protein A): is active in, ISS

Further genes annotated to more specific terms (30):
hus1 vcp rnf138 wdr70 smarcad1 smc6 ddb1 rad17 rnf8 sirt7 tp53bp1 mdc1 rnf168 slf1 pnkp rad52 rev1 paxx rpa3 rnf169 cgas smc6.2 mre11 leprotl1 cntd1
polh LOC100495796 parp3 aplf shld2
